Organism: Canis lupus familiaris
Source: Gene Ontology annotations
Aspect: biological process
Evidence codes: IBA biological aspect of ancestor; IEA electronic annotation; ISS sequence or structural similarity

Genes annotated directly (3):
- ARHGAP35 (Rho GTPase activating protein 35): involved in, ISS; IEA
- B4GALT5 (beta-1,4-galactosyltransferase 5): involved in, IEA
- SPAST (spastin): involved in, IBA

Further genes annotated to more specific terms (6):
- DRAXIN (dorsal inhibitory axon guidance protein)
- NFIB (nuclear factor I B)
- EPHA4 (EPH receptor A4)
- KIFBP (kinesin family binding protein)
- C12orf57
- SZT2 (SZT2 subunit of KICSTOR complex)

GO term: central nervous system neuron axonogenesis
Generation of a long process from a neuron whose cell body resides in the central nervous system. The process carries efferent (outgoing) action potentials from the cell body towards target cells.
Identifier: GO:0021955
Parent terms: is a axonogenesis; part of central nervous system neuron development
Child terms with annotated genes: central nervous system projection neuron axonogenesis (6)
